Organism: Homo sapiens
Source: Harmonizome dataset HMDB Metabolites of Enzymes
Set type: metabolite
Association: protein-metabolite associations by manual literature curation
Measurement: association by literature curation

Genes (34):
- CEL (carboxyl ester lipase)
- DGAT2 (diacylglycerol O-acyltransferase 2)
- PNLIPRP1 (pancreatic lipase related protein 1)
- CETP (cholesteryl ester transfer protein)
- APOA4 (apolipoprotein A4)
- P4HB (prolyl 4-hydroxylase subunit beta)
- DGAT1 (diacylglycerol O-acyltransferase 1)
- CPT1B (carnitine palmitoyltransferase 1B)
- LIPE (lipase E, hormone sensitive type)
- MOGAT1 (monoacylglycerol O-acyltransferase 1)
- LIPG (lipase G, endothelial type)
- APOE (apolipoprotein E)
- PLB1 (phospholipase B1)
- CES1 (carboxylesterase 1)
- PNPLA4 (patatin like domain 4, phospholipase and triacylglycerol lipase)
- LIPC (lipase C, hepatic type)
- APOC3 (apolipoprotein C3)
- SLC27A1 (solute carrier family 27 member 1)
- APOA5 (apolipoprotein A5)
- CD36 (CD36 molecule (CD36 blood group))
- APOB (apolipoprotein B)
- APOA1 (apolipoprotein A1)
- MGLL (monoglyceride lipase)
- LIPF (lipase F, gastric type)
- MOGAT2 (monoacylglycerol O-acyltransferase 2)
- CPT1A (carnitine palmitoyltransferase 1A)
- PNLIP (pancreatic lipase)
- CPT2 (carnitine palmitoyltransferase 2)
- LPL (lipoprotein lipase)
- PNPLA3 (patatin like domain 3, 1-acylglycerol-3-phosphate O-acyltransferase)
- MOGAT3 (monoacylglycerol O-acyltransferase 3)
- MTTP (microsomal triglyceride transfer protein)
- LIPA (lipase A, lysosomal acid type)
- PNLIPRP2 (pancreatic lipase related protein 2 (gene/pseudogene))

Gene list: TG(18:1(11Z)/20:0/20:2n6)
Link: http://www.hmdb.ca/metabolites/HMDB49164
